Set: dorsal endopiriform nucleus
Species: Mus musculus
Database: Enrichr library Allen Brain Atlas
Set type: genes expressed above or below the brain average in a brain structure
Resource: http://www.brain-map.org/

Up-regulated or higher (301):
A1cf, Aacs, Abca6, Ablim2, Aco1, Acvr1c, Acy1, Adcy5, Adcy6, Adora2a, Adora2b, Akirin1, Amz1, Ankfn1, Ankra2, Ankrd16, Ankrd2, Apex2, Aph1b, Apob, Arhgef18, Armc2, Ash1l, Atoh8, Atp10a,
Atpsckmt, B3gnt2, Bbs7, Bmp3, Bmp4, Brd7, Brpf3, Btla, C10ORF90, C11ORF53, C12ORF66, C12ORF71, C17ORF49, C4ORF33, C4ORF50, C5ORF52, C7ORF34, Cabp2, Casp3, Casp6, Catsperb, Cav2, Ccdc54, Ccdc80, Cchcr1,
Cckbr, Ccn2, Ccna1, Cd19, Cdk5rap3, Cenph, Cenpt, Cep55, Chmp1b, Chst4, CMTM2, Cnr2, Col19a1, Col23a1, Cox6b2, Cpped1, Cpt1c, Crbn, Creb3, Cwc22, Cyld, Cyp8b1, Dab2ip, Dach1, Dct,
Dgka, Dgkk, Dhx32, Disc1, Dolpp1, Drd1, Drd2, Dus4l, E2f3, Ebna1bp2, Edn3, Efhd2, Egfl8, Elmod1, Eme1, Epha3, Ercc4, Evx1, Exosc2, Fam76a, Fancg, Fat1, Fbf1, Fbxl21, Fbxo45,
Fgd2, Fhl5, Foxa2, Foxn4, Fsd2, Fstl3, Galk2, Galnt2, Gcnt2, Ghrl, Gimap8, Gmeb1, Gnal, Gnb4, Gpr6, Gpr82, Gpr88, Gprin3, Hmbs, Hoxb3, Hoxc11, Hoxc6, Hs3st2, Icam1, Ift56,
Igsf21, Iho1, Insig2, Irf2bp1, Itga2b, Ivns1abp, Kazn, Elk3, KIAA1462, Kptn, Kremen1, L3mbtl3, Lag3, Leng9, Lima1, Lingo3, Lmo7, LOC102723545, Lpar3, Lpcat3, Lpl, Lrrc66, Lrriq1, Lrrn4cl, Lsm14b,
Luzp2, Lxn, Lypd6b, Maco1, Macrod2, Mbtd1, Meaf6, Med10, Med31, Hgf, Mical1, Mindy1, Mindy4, Mmadhc, MORC2, Moxd1, Mpdu1, Mphosph6, Mxd4, Myl4, Ndst2, Necab1, Nectin4, Negr1, Ntrk3,
Nudt14, Ocrl, Or51f2, P4ha1, P4ha3, Padi3, Pah, Pard3, Pax4, Pcif1, Pde4b, Pde6d, Pde7b, Pdrg1, Pitx3, Pkn1, Plk4, Pnrc1, Podnl1, Pola1, Pole2, Polr2k, Pou5f2, Ppp1ca, Ppp1r15b,
Ppp1r9b, Ppp2r2a, Ppp6c, Prkch, Prkci, Prpf3, Prpf39, Prss12, Pth2r, Ptpn11, Ptprg, Pyy, Rab43, Rabif, Rasd2, Rasgrp2, Rcan1, Rcvrn, Rgs9, Ric8b, Riox2, Rnase6, Rnf138, Rom1, Ros1,
Rph3al, Rps6ka2, Rps6ka5, Rspo4, Rxrb, Ryr3, Samd4b, Scn11a, Sdk1, Sdk2, Selplg, Serpina9, Sfrp4, Sh3bp1, Slc17a4, Slc25a43, Slc30a4, Slc30a7, Slc35a4, Slc35a5, Slc39a11, Slc68a1, Slc9a4, Smad4, Snai2,
Spg11, Ssh1, Ssr3, St14, St3gal1, Stk26, Stom, Stra8, Strn, Syt12, Tacr1, Tapbp, Tas2r131, Tas2r139, Tbcd, TCTE3, Tent5a, Tfdp1, Thsd7b, Tmem11, Tmem138, Tmem231, Tmem247, Tmem40, Tmub2,
Tnnt3, Top3b, Tpd52, Trem2, Trpc5, Tslp, Txndc15, Tyw2, Ube2q1, UGT1A3, Wrap53, Wt1, Xkr7, Xpc, Xrn2, Ythdc1, Zbtb10, Zfp346, Zfp474, Zfp697, Zfp830, Zmynd15, ZNF280B, ZNF395, ZNF446,
ZNF777

Down-regulated or lower (300):
Acyp1, Adgre5, Agtrap, Ahcy, Ahcyl2, Aicda, Aldh18a1, Aldh1l1, Aldh9a1, Alox12, Ambn, Ampd3, Anxa1, Anxa5, Ap2a1, Apol6, Arhgap12, Armcx3, Atp5pf, Atp7a, Auh, Avil, Bcs1l, Bicc1, Brf2,
Brix1, Btbd1, Btd, C12ORF29, C17ORF99, C20ORF141, C3ORF52, C6ORF120, Cacybp, Caprin2, Casp8, Cdkn3, Cdr2l, Ceacam19, Cel, Cfh, Chrm5, Chtf18, Ckap2l, Cma1, Cmklr2, Cmpk2, Cmtm8, Col13a1, Coxfa4l2,
Cpeb2, Cryba2, Crygn, Scp2, Cyp2r1, CYP3A7, CYP4F8, Cyp51, Cyth4, Dcdc5, Ddx11, Dennd4b, Dnmt3b, Dock7, Ears2, Efemp2, Elmod3, Eppin, Eras, Fabp12, FAM127A, Fam149a, Fam170b, Fan1, Fbxl12,
Fbxo28, Fbxw10, Fchsd1, Fchsd2, Fcrla, Fermt3, Fgf17, Fibp, Fitm1, Fkbp9, Fsip2, G3bp1, Gfral, Gimap1-gimap5, Gjb5, Gjb6, Gnrhr, Golgb1, Golph3l, Gpc6, Gpr183, Gpr65, Grk2, Gtpbp10, Guca1a,
Hadh, Hadhb, Hat1, Hcn4, Hepacam, HIST2H2BF, Hjv, Hormad1, Hspg2, Hus1, Hvcn1, Icmt, Ier3ip1, Igf2bp1, Il17rb, Il17rc, Il1r2, Irs2, Itga3, Kcne3, Kcne4, Kcnj16, Kcnk15, Kcnk7, Kcnq1,
KIAA0040, Kntc1, Krt81, Kyat1, Lamtor3, Lgals2, Lgals3bp, Lonp2, Lpo, Lrig1, Lsamp, Lztfl1, Macrod1, Mageb1, Mapk12, Marchf8, Mark4, Mc3r, Med8, Mefv, Met, Mex3c, Mgmt, Mia2, Mier1,
Mob3b, Mogat1, Mrps11, Ms4a7, Mthfd1l, Mthfs, Mtss1, NAT6, Nbas, Ndufc1, Nek8, Nrf1, Nfyc, Nhlrc3, Nkiras2, Nme8, Noxo1, Nrbp1, Nt5c3, Ntn4, Nup58, Or10q1, Or1m1, Or51e1, Or52l1,
Orai1, Oxa1l, P3h2, Pakap, Palb2, Pals1, Pard6g, Pcbd1, Pdcl2, Pdgfd, Pdlim4, Pex3, Pgghg, Pip4p2, Pla1a, Pla2g2d, Pld5, Pole3, Pop7, Ppp4c, Prpsap2, Prrx2, Psenen, Psmg2, Psmg3,
Ptar1, Rab13, Rab3il1, Rara, Recql5, Rgs9bp, Rhof, Riok1, Rit2, Rnf128, Rnf170, Rps17, RSPH3, Rubcnl, Sall4, Sclt1, Scrn2, Scrt2, Sdsl, Serp1, Serpinb7, Wbp4, Sfr1, Sgo2a, Sh2d4a,
Sim1, Slc11a2, Slc12a3, Slc12a8, Slc13a3, Slc1a7, Slc23a3, Slc25a34, Slc28a2, Slc2a4, Slc34a1, Slc35e1, Slc39a13, Rft1, Slc5a8, Slc5a9, Slc6a2, Slc9a8, Smarcd2, Smc5, Spast, Spata3, Spsb2, Srebf1, Stat3,
Sult6b1, Syap1, Syce2, Sytl3, Tada2a, Taf9b, Tbc1d21, Tcf7l1, Tcp11l2, Tespa1, Tex101, Tex11, Tlr7, Tmco1, Tmem114, Tmem185b, Tmem60, Tmem80, Tmem89, Tmf1, Tmx3, Tnfrsf11b, Tpcn2, Trim31, Trim68,
Tsn, Tst, Ttc38, Ttc4, Ttf2, Tyr, Uck1, Ufsp2, Usp40, Utf1, Vars1, Wdr31, Wnt6, Yod1, Zbtb49, Zdhhc19, Zdhhc22, Zfhx4, Zfp182, Zfp24, Zfp608, Zg16, ZNF251, ZNF567, Zswim5
